Organism: Sus scrofa
Source: Gene Ontology annotations
Aspect: biological process
Evidence codes: IBA biological aspect of ancestor

Genes annotated directly (1):
- FAH (fumarylacetoacetate hydrolase): involved in, IBA

GO term: homogentisate catabolic process
The chemical reactions and pathways resulting in the breakdown of homogentisate.
Identifier: GO:1902000
Synonyms: homogentisate breakdown; homogentisate catabolism; homogentisate degradation
Parent terms: is a phenol-containing compound catabolic process; is a benzene-containing compound metabolic process; is a monocarboxylic acid catabolic process
